Guanine nucleotide binding protein (G-protein), alpha subunit
Homo sapiens, Harmonizome dataset InterPro Predicted Protein Domain Annotations

Link: https://www.ebi.ac.uk/interpro/entry/IPR001019
Set type: protein domain
Association: protein-protein domain associations by sequence similarity to domain signatures
Measurement: association by computational motif search

Genes (16):
- GNAI1 (G protein subunit alpha i1)
- GNAS (GNAS complex locus)
- GNA13 (G protein subunit alpha 13)
- GNAL (G protein subunit alpha L)
- GNAT1 (G protein subunit alpha transducin 1)
- GNAT2 (G protein subunit alpha transducin 2)
- GNA11 (G protein subunit alpha 11)
- GNA15 (G protein subunit alpha 15)
- GNAQ (G protein subunit alpha q)
- GNAT3 (G protein subunit alpha transducin 3)
- GNAZ (G protein subunit alpha z)
- GNA14 (G protein subunit alpha 14)
- GNAI2 (G protein subunit alpha i2)
- GNAO1 (G protein subunit alpha o1)
- GNAI3 (G protein subunit alpha i3)
- GNA12 (G protein subunit alpha 12)
